methylenetetrahydrofolate dehydrogenase (NADP+) activity
Canis lupus familiaris, Gene Ontology annotations

Catalysis of the reaction: (6R)-5,10-methylene-5,6,7,8-tetrahydrofolate + NADP+ = (6R)-5,10-methenyltetrahydrofolate + NADPH.

Identifier: GO:0004488
Parent terms: is a oxidoreductase activity, acting on the CH-NH group of donors, NAD or NADP as acceptor
Aspect: molecular function
Evidence codes: IBA biological aspect of ancestor; IEA electronic annotation

Genes annotated directly (2):
- A0A8I3MZN5: enables, IEA
- MTHFD1L (methylenetetrahydrofolate dehydrogenase (NADP+ dependent) 1 like): enables, IEA

Genes annotated directly: enables, IEA; IBA (4):
MTHFD2 MTHFD1 MTHFD2L A0A8I3SBH2
